Organism: Mus musculus
Source: MSigDB 2026.2.Mm, Mammalian Phenotype Ontology

Members (9):
Zic3, Rogdi, Chd7, Fkrp, Zfp423, Clp1, Pomgnt1, Ahi1, En2

Gene set: MP_ABNORMAL_CEREBELLAR_HEMISPHERE_MORPHOLOGY
any structural anomaly of the paired regions of the cerebellum that lie outside and lateral to the central vermis
Exact source: MP:0009959
